Organism: Homo sapiens
Source: Harmonizome dataset GO Biological Process Annotations
Set type: biological process
Association: gene-biological process associations from curated gene annotations
Measurement: association by literature curation

Genes (13):
- CHMP1A (charged multivesicular body protein 1A)
- CHMP1B (charged multivesicular body protein 1B)
- CHMP2A (charged multivesicular body protein 2A)
- CHMP2B (charged multivesicular body protein 2B)
- CHMP4B (charged multivesicular body protein 4B)
- CHMP4C (charged multivesicular body protein 4C)
- CHMP5 (charged multivesicular body protein 5)
- PDCD6IP (programmed cell death 6 interacting protein)
- PLK1 (polo like kinase 1)
- RNF4 (ring finger protein 4)
- SENP6 (SUMO specific peptidase 6)
- TPR (translocated promoter region, nuclear basket protein)
- VPS4B (vacuolar protein sorting 4 homolog B)

Gene list: regulation of spindle assembly
Any process that modulates the rate, frequency or extent of spindle assembly. Spindle assembly is the aggregation, arrangement and bonding together of a set of components to form the spindle, the array of microtubules and associated molecules that serves to move duplicated chromosomes apart. (Gene Ontology, GO_0090169)
Link: http://amigo.geneontology.org/amigo/term/GO:0090169
